# Schwann cell proliferation

Organism: Mus musculus
Source: Gene Ontology annotations
Aspect: biological process
Evidence codes: IEA electronic annotation; ISO sequence orthology

The multiplication or reproduction of Schwann cells, resulting in the expansion of their population. Schwann cells are a type of glial cell in the peripheral nervous system.

Genes annotated directly (2):
- Ctnnb1 (catenin beta 1): involved in, ISO
- Nf2 (neurofibromin 2): involved in, IEA; ISO

Identifier: GO:0014010
Parent terms: is a glial cell proliferation
